Organism: Saccharomyces cerevisiae S288C
Source: Gene Ontology annotations
Aspect: biological process
Evidence codes: IDA direct assay

Genes annotated directly (1):
- ITT1 (RBR-type E3 ubiquitin transferase): involved in, IDA PMID:37951215

GO term: protein-RNA covalent cross-linking repair
A process that rescues stalled ribosomes by removing the covalent cross-link between RNA and a protein.
Identifier: GO:0160127
Parent terms: is a rescue of stalled cytosolic ribosome
